Disease: Mucinous Cystadenoma
Species: Rattus norvegicus
Database: Rat Genome Database disease ontology annotations
Description: A multilocular tumor with mucin secreting epithelium. They are most often found in the ovary, but are also found in the pancreas, appendix, and rarely, retroperitoneal and in the urinary bladder. They are considered to have low-grade malignant potential.
Identifier: DOID:9000558
Synonyms: Mucinous Cystadenomas
Parent terms: is a cystadenoma
Evidence codes: ISO sequence orthology

Genes annotated directly (1):
- Daxx (death-domain associated protein): ISO PMID:23539629
